Disease: Rheumatoid Nodule
Species: Homo sapiens
Database: DisGeNET, all sources
UMLS: C0035450
Class: Acquired Abnormality

Score below 0.1, mostly text-mined (26):
- HLA-DRB1 (major histocompatibility complex, class II, DR beta 1)
- IL1B (interleukin 1 beta)
- MMP3 (matrix metallopeptidase 3)
- RBM45 (RNA binding motif protein 45)
- IFNG (interferon gamma)
- IL1A (interleukin 1 alpha)
- IL1RN (interleukin 1 receptor antagonist)
- IL2 (interleukin 2)
- IL4R (interleukin 4 receptor)
- IL10 (interleukin 10)
- IL15 (interleukin 15)
- IL17A (interleukin 17A)
- IL18 (interleukin 18)
- MBL2 (mannose binding lectin 2)
- MMP1 (matrix metallopeptidase 1)
- MMP7 (matrix metallopeptidase 7)
- MMP12 (matrix metallopeptidase 12)
- MTR (5-methyltetrahydrofolate-homocysteine methyltransferase)
- SELE (selectin E)
- SLC11A1 (solute carrier family 11 member 1)
- TNF (tumor necrosis factor)
- VCAM1 (vascular cell adhesion molecule 1)
- SMUG1 (single-strand-selective monofunctional uracil-DNA glycosylase 1)
- CD274 (CD274 molecule)
- TLR9 (toll like receptor 9)
- PDCD1LG2 (programmed cell death 1 ligand 2)
